# Drug-Induced Agranulocytosis

Organism: Homo sapiens
Source: Rat Genome Database disease ontology annotations
Evidence codes: IAGP association of genotype and phenotype; IDA direct assay; IEP expression pattern

Agranulocytosis related to ingestion of a specific medication (e.g.:clozapine). 

Genes annotated directly (4):
- CSF3 (colony stimulating factor 3): treatment, IDA PMID:15785251; IDA PMID:8935143
- IL1RN (interleukin 1 receptor antagonist): IEP PMID:8698137
- NAT2 (N-acetyltransferase 2): IAGP PMID:10739170
- IL1B (interleukin 1 beta): treatment, IDA PMID:1331350

Further genes annotated to more specific terms (22):
- CYP2C8 (cytochrome P450 family 2 subfamily C member 8)
- CYP3A5 (cytochrome P450 family 3 subfamily A member 5)
- ACE (angiotensin I converting enzyme)
- GSTT1 (glutathione S-transferase theta 1)
- MDM2 (MDM2 proto-oncogene)
- SLCO1B3 (solute carrier organic anion transporter family member 1B3)
- ABCC2 (ATP binding cassette subfamily C member 2)
- FCGR3A (Fc gamma receptor IIIa)
- MBL2 (mannose binding lectin 2)
- UGT1A1 (UDP glucuronosyltransferase family 1 member A1)
- GSTP1 (glutathione S-transferase pi 1)
- TP53 (tumor protein p53)
- SOD2 (superoxide dismutase 2)
- ABCB1 (ATP binding cassette subfamily B member 1)
- DPYD (dihydropyrimidine dehydrogenase)
- ITPA (inosine triphosphatase)
- ERCC2 (ERCC excision repair 2, TFIIH core complex helicase subunit)
- IL1A (interleukin 1 alpha)
- HLA-DQB1 (major histocompatibility complex, class II, DQ beta 1)
- POLD1 (DNA polymerase delta 1, catalytic subunit)
- ERCC6 (ERCC excision repair 6, chromatin remodeling factor)
- ERCC1 (ERCC excision repair 1, endonuclease non-catalytic subunit)

Identifier: DOID:9001142
Parent terms: is a Drug-Induced Leukopenia; is a Acquired Agranulocytosis
Child terms with annotated genes: Drug-induced Neutropenia (23)
